PD138384
Homo sapiens, Probes & Drugs

Targets (4):
- CAVIN4 (caveolae associated protein 4): covalent
- MURB: covalent
- MURD: covalent
- MURE: covalent
